Disease: hyaline fibromatosis syndrome
Species: Danio rerio
Database: Alliance of Genome Resources disease annotations
Description: A connective tissue disease characterized by abnormal growth of hyalinized fibrous tissue especially around the subcutaneous regions on the scalp, ears, neck, face, hands, and feet, gingival hypertrophy, joint contractures, and osteolytic bone lesions that has material basis in homozygous or compound heterozygous mutation in the ANTXR2 gene on chromosome 4q21.21.
Identifier: DOID:0111669
Synonyms: ANTXR2-RELATED CONDITION; Fibromatosis Hyalinica Multiplex Juvenilis; Fibromatosis Juvenile Hyaline; HFS; hyaline fibromatosis syndromes; infantile systemic hyalinoses
Parent terms: is a autosomal recessive disease; is a connective tissue disease; is a Genetic Skin Diseases
Evidence codes: IEA electronic annotation

Associated genes (2):
- antxr2a (ANTXR cell adhesion molecule 2a): implicated via orthology, IEA based on ANTXR2 (Hsa)
- antxr2b (ANTXR cell adhesion molecule 2b): implicated via orthology, IEA based on ANTXR2 (Hsa)
